# LUNG

Organism: Homo sapiens
Source: Enrichr library TISSUES Curated 2025
Set type: genes or proteins expressed in a tissue or cell type
Resource: https://tissues.jensenlab.org/Search

Genes (2326):
STEAP4, KCTD6, TP53INP1, SRF, ZBTB12, POLR2E, ATG4D, FANCD2, C1QBP, ASCL1, TRIP4, ASTE1, SLC7A3, ODAM, APOO, ELOVL7, RENBP, PAICS, SATB1, AFTPH, PSMD14, SYTL2, MIB1, SFTPB, WDR18,
DRC3, HSD17B4, YY1AP1, LOX, PLAAT4, RBFA, STXBP3, PTGS2, MGLL, GFRA3, NLRP2B, RHOT1, DNAH9, SLC35D2, HTR3A, UBQLN2, DNAJB11, CNGA4, COX7A2L, SLC35B2, SNRPD2, MPHOSPH6, CANT1, SMU1, C3AR1,
MRPL41, VIRMA, EIF3E, ELMO1, CEND1, MECOM, PHLDB2, PPM1A, LRG1, TUBA4A, TRH, APCDD1L, TSLP, IDH1, TRAPPC9, APEX2, NDUFB3, IRX2, SYF2, TNFRSF10D, DDX1, KIF20B, LUC7L, GIMAP5, RNASEH1,
MOB3C, RABGGTA, PHF13, BYSL, ICAM1, ZFP62, OTUB2, ADAMTS14, VPS35, MAP1S, TARS2, LGALS3BP, SGTA, ECSIT, COLEC11, LAP3, CACNA1B, SAT2, AOPEP, ANKRD13D, TRIM41, OPALIN, TXNL1, RAB40A, SYPL1,
RGS17, SLC12A8, LIMK2, CRIP2, CAPN15, GCNT2, SURF2, NXN, AGBL2, ABCA6, FAF2, ITSN1, MS4A3, FRAT2, ZFAND1, ZNF773, LPXN, LRCH1, RPUSD4, ABHD14B, TARS3, ID2, SH3BP5L, SLC26A6, DYRK4,
HSPBAP1, CHCHD2, ZNF34, ZNF136, SYT17, CA14, TTLL7, MDH2, PSAT1, DHX34, GYPE, DEFA4, CDIP1, COLQ, EXOSC2, DMBT1, RBCK1, POLR2D, KBTBD8, SLC5A9, KPNA1, MAGEA9, NFKBIZ, ZNF174, ATF7IP2,
RUVBL1, SLC39A12, GMPR2, PAAF1, ECHDC3, SPOCK3, P4HTM, VASN, TRIM7, TLE6, SYTL1, GORASP1, ARMC8, TRAIP, KLF13, PEX16, ATF4, REXO5, GALNT3, EPHX2, AKAP14, PSMD13, GNG10, SFTPD, MRPS27,
CDCA5, WNT2, NDUFA7, EDEM3, TMEM184B, CIMAP3, TNFSF11, PCDHGB4, RUMY2, CD44, FNBP1L, NAA20, RAB3B, SUCLG1, PUS3, CORO1C, ACE, CUL9, GLB1L3, MKLN1, COQ5, AURKB, NXT1, FBF1, CDCA7L,
SLX1A, EGFLAM, RIOK1, MRPS25, CKMT1A, USP15, UNC5B, SERPINB1, PXMP4, TCF7L1, ATP8B2, METTL3, COX19, RBM48, LRRC8A, MON1A, PSME1, TMEM139, CERS4, HNRNPA1, CERT1, PLK1, ZFPM1, GP5, USP5,
SMIM19, MMP15, PDIA5, ARPP21, INTS10, EYA2, DCAF16, CD300E, SPTSSB, PLA2G1B, ATP5MK, PDGFC, NKX2-5, ADAP1, ATG3, CLCA2, PIP4K2B, CRLF1, RSRP1, CFC1, ANKRD35, SCO2, RIPK4, KCNRG, PRORP,
SERINC4, HOMER2, TRARG1, ZBTB33, DNAL4, BDH1, CKB, PRP4K, PLEKHG3, MYNN, RNF185, MS4A8, MORF4L1, DNAI7, CD300LF, TIPRL, PTP4A1, EEF1AKMT3, PPME1, SF3A3, PLEKHB2, SEC14L1, PCDHA5, PAFAH1B3, CXCL8,
MRAS, KCNK13, NUDT16L1, WWC2, EBAG9, CCL26, NUDC, DNAJB1, SEPTIN5, DNMT3A, SERF1A, TRIM47, KHK, TPD52L1, CLN6, ZNF518A, SLC44A1, SEC16A, NAT8, SCRN3, DEFB104A, MLYCD, CTSH, MEDAG, GPX4,
WDR59, GRN, GABRP, DCXR, OPHN1, RNPEP, ANXA1, ZFHX3, CHPF2, MMP13, ERI3, LOC112694756, NOL4, ATP6V1B1, EPB41L3, CALM3, CCL19, ABCG4, FAM133B, FAIM2, TAF12, HAX1, ARHGEF15, TMC3, FTH1,
SCG3, CEP85L, ACBD6, ALYREF, PLEKHB1, CD207, UBE2T, KLF9, HVCN1, DNAJC19, STX1A, PRCC, PCBP2, GLYCTK, GRAPL, ZDHHC17, HNRNPDL, AQP10, TAGAP, PRKCSH, SAP30L, GAPDH, TOX4, SLC25A3, PIEZO2,
ANGPT2, STT3A, ANKRD49, PEBP4, CXXC5, PGAM2, E2F8, LOC102724428, OLR1, TUBG2, FKBP1A, LRRC25, DHRS13, TPGS2, COMTD1, DHPS, DEFB103A, GPR162, SDHAF2, ARSI, ST3GAL2, ZMYND10, FCN1, RBM34, EI24,
MIB2, PSMD7, SEC61G, SELENOM, GLI4, OIT3, REEP2, BCAR3, DDIT4L, SLIT2, SRPRA, TPX2, PLD3, PAX6, GALK1, MAP1B, FOXA2, CXCL16, METTL4, SF3A2, SIN3A, MCTP2, IL2RB, TSPAN4, UBQLN1,
SETD4, RADIL, AKAP7, CFAP410, DMAC1, PTGES2, SUB1, SCGN, UBE3B, ATP5IF1, KIFBP, HOXC6, CHST9, HMOX2, LRRTM2, RNF183, CHMP4B, CD163L1, TMEM101, LTBR, CRELD1, KPNA4, SERPINB3, IPO5, HMBS,
NFE2L2, TMEM69, NECAP1, AMZ2, BCL2L1, EVL, THOC6, TXNDC5, RNF5, MAGEA3, CD2BP2, PSMA7, ACKR2, UBIAD1, DSTN, PELI3, S100A9, BIRC5, ETFDH, CDK7, FOXJ3, MYZAP, TRIM74, VAC14, SULT1E1,
GPA33, FPGS, PTP4A3, KLF2, EXD3, STMN1, SCOC, EIF4A2, ABHD11, VTN, PSMD4, PABPC1, TBC1D20, KANK2, ODR4, SNX24, SELENBP1, DEFB104B, SSR2, MUC7, RPUSD2, CFAP47, AP3M2, CSK, NUF2,
ELAC2, ZNF14, VPS16, RSL1D1, DNAJA3, RNF128, CALM1, GRB7, N4BP2, NLE1, TSC22D4, FERMT3, MPDU1, MMP28, GLYATL1, CAMK4, MAP3K5, HLA-DOA, COL8A1, CCDC78, DEFB118, IGSF6, STARD3, RPL7A, ABL1,
CABP4, APTX, FBXW2, CISD1, PPP1R16A, FSTL4, CEP152, CLCN2, ACADVL, TBL3, PDHB, SCRN2, LANCL3, IL1A, FDXR, WDR77, NOL11, EPRS1, JAM2, ELF5, RECK, RMND5B, CHST14, U2SURP, TLR3,
CCAR1, SFXN1, ZBED5, GFUS, AKR1C3, HNRNPF, NCOA3, ZNF85, GFOD2, PRPSAP1, SERPINA6, SMOX, CYP4X1, LENG9, LETMD1, SLC22A5, RBMS2, CLCF1, WDR19, CCDC102B, EMC7, BPIFB2, TSR3, RCAN1, RAB11FIP1,
PNLIP, CYP1B1, PRPF38B, LMO4, LOXL1, MARCO, SOD2, SMIM7, ZC2HC1C, REC8, PFN1, ERP27, CKAP4, IDO1, SERPINE1, RRS1, TMEM167A, TMCO6, S100A11, ATG13, GIT1, CTPS2, VASP, PPP1CA, RBM4,
RAB31, NGRN, ANAPC5, OARD1, PCDHB13, TENT4A, ZNF641, ZSCAN25, H2BC21, KLK14, FGF13, RPL35, NDFIP2, TRAPPC4, PA2G4, SCAF1, TMPRSS3, DDR1, PSMA2, KXD1, SDF2L1, SNED1, S1PR1, PRG2, MLF2,
LAMTOR3, P4HA2, TAF1C, YIPF3, PTPN20, POLR1E, RCN3, MPZL2, XYLB, NAPSA, TMEM50B, RPSA, XPO7, SLX1B, RSPO2, ZNF84, KCNJ8, RND1, NCK2, PI16, CARS2, NOX4, RUSC1, PIGH, PTGES3L-AARSD1,
TUBB4B, GADD45GIP1, RPL5, H2BC4, MAN1B1, IL17C, GNPAT, PAX9, ADAMDEC1, TFEB, TLR4, CEP19, HIGD1A, PDXP, LAPTM4B, CCNJL, PRDX5, TSPYL2, PDE10A, ZNF75D, BBS10, PPA2, FOSL2, FUT8, MAX,
MRNIP, SC5D, CLXN, MAN2B1, MGST2, CCT5, VPS39, COQ2, CCDC81, PRKDC, MAST4, CDK5RAP2, DICER1, PSME3, TM4SF1, NOLC1, IL36B, CETN3, FAM162B, PAFAH1B2, RNF170, NBEAL1, RPUSD1, FCGR2A, CSAG2,
CHGB, ZP3, SSRP1, LTF, PSMC3, ALKBH4, SLC31A1, CIBAR2, PCM1, FYCO1, FCHSD2, STXBP2, GPRASP2, BUD23, RAB20, ACKR1, VCAN, ING4, EED, MED25, PRCP, PPIE, PTH1R, UGT2A2, FZD10,
LMNA, IFI44, DCTD, CD99L2, PLAT, CHKB, THEM5, TRIM58, FAM120A, GPRC5A, SULT1A3, SPAG17, RBM10, ARHGAP22, TUBGCP4, DEUP1, COQ9, WLS, DCN, DEFB106B, SACK1B, NUCB1, ZNF593, C4BPA, DTNBP1,
EIF4B, INMT, MRPL4, MYBPHL, TNNT3, PIGO, FBXL8, VEGFD, ZNF438, TWIST1, DCAF11, CBLL1, MARVELD2, SERF1B, UQCRC2, CCN4, PURG, GNL3L, DECR2, TNFAIP1, KRABD1, CNPY3, GUSB, UQCRH, YPEL2,
GNG11, RAI2, NLRP2, DPEP2, DPAGT1, VPS18, RNF138, BMP5, ACP5, PTBP2, ABCD3, CNBP, SESN3, MOCOS, PPP1R3D, RBM47, MTUS1, EEF2KMT, RRP1B, PTCD3, WWP1, BASP1, PLAU, SLC4A9, KCNK2,
CHRND, BORCS6, MXD4, ECI1, OGFRL1, YBX3, PTCH1, P2RX5, CA12, PYHIN1, MMACHC, PFN2, PCBP3, POLA2, SHH, KATNBL1, VCPIP1, SUMO2, GSDMB, FAM222B, KLHDC3, LCN1, MRTO4, GCNT1, GPN3,
CDC42EP3, LAMTOR2, SOS1, TWSG1, AHCYL2, GUCY1B1, ADAMTS12, ADAM9, RAB5IF, RPL3, ZNF222, GPR75-ASB3, CDC45, BRCC3, PYGB, TPT1, UBE2I, TRMO, SLAMF7, BIN3, CEACAM8, NEDD9, SH3GLB1, SP3, EDNRB,
EEF1AKMT4, YJU2, LTB4R, MAD2L1, SAE1, TIPE1, MMP8, CTSF, MAVS, DLC1, SINHCAF, ICAM4, PILRA, TMEM176B, LLGL2, FASTKD4, SLC16A11, DEFB125, DDB1, PCYOX1L, CALN1, KRTAP11-1, IFNGR2, COG1, TUFM,
COPS3, AGER, GOSR2, PTEN, POU5F1, PTGES3, CHD8, DOCK8, TIGD3, MTARC2, CALCRL, UBAC1, CST7, NOMO1, DEFB106A, IFT172, KLF4, GJD3, CPVL, VPS72, GIMAP1, NIPSNAP1, SOX2, PCDH20, STPG1,
SRC, HAT1, DYNLL2, ZNF841, TALDO1, TIRAP, UBLCP1, ANGPT1, EEF1AKMT4-ECE2, CFH, ALCAM, BPIFB1, MAP4K2, SIRT2, PDIA3, AP4B1, PLA2G10, AKAP9, PDCD2, SERBP1, UBE2Z, CMTR1, SPCS2, WASHC2C, GPKOW,
BCL2L2, ARSG, LTA4H, ARPC1B, EIF3M, ZFYVE19, SIRT3, NDUFB8, SYNGR2, DUOXA1, STOML3, MXD3, MLEC, CKS2, FKBP7, DFFB, PSMD2, PSMD3, SQOR, ZNF589, PLRG1, ATP5F1D, CARS1, EIF3I, NEIL1,
HSD17B6, EDNRA, USP54, CDC50B, KPNA3, ING3, AZIN1, GEMIN8, MCUR1, DRD2, APBA3, FAM32A, SNX8, SLC6A4, MAGED2, CDH17, BDKRB1, CCND3, NANS, FBXL14, SFR1, TMED7-TICAM2, TAF7L, CELF4, CALM2,
FKBP9, ZNF777, ACVR1, MRPS2, POLR2J2, EGLN1, CHCHD6, PARK7, ATP5MC2, ACTG1, SLC16A4, H3-4, SLC35A1, APLP2, NCAPH2, VILL, PRNP, PEX19, CEP97, TBX5, IRF2BP1, SLC37A4, FNTA, KCNN4, FUT7,
KIF22, YAP1, OR9Q1, CDK5RAP1, ZNF500, NTHL1, RFESD, SF3B3, SMN1, LRP10, NKAPL, TIMM17A, SAMD8, VPS51, PREB, RTN1, COPS7B, ERC2, GP1BA, HARS1, BAZ2A, APH1A, PRDX3, DNAI4, PDGFB,
TTC17, FAM124B, SLC38A3, ATP1B3, SVBP, DNAH1, GSTM4, TXNL4A, TMEM59, EGLN3, EGLN2, SLC16A14, PNRC2, VBP1, CD1B, PPP2CA, TERF2IP, UVSSA, SLC38A1, ANXA8L1, TGM6, ZDHHC13, WWOX, SLC25A22, FRAT1,
BATF2, NINJ1, MTHFR, VTA1, SNRPE, CCNL1, DNM1L, OXA1L, NUP88, PIK3CA, UNC50, NDFIP1, HTR3C, GRAP2, AVPR2, RNF141, ACY1, SLC25A25, GNA15, RGS18, BRD9, CASTOR1, LEAP2, PCBP4, NSUN2,
CYB5R1, CTNNBIP1, TUBB, TWF1, FZD7, IST1, VTI1A, TMEM203, SIGIRR, YY2, MESP1, MARCHF9, MUC4, CISH, ACE2, CLIC2, SRRM5, HLA-F, TUBB3, RECQL, ANXA10, B4GALT6, TEAD3, IL27, ZNF337,
DNAJC30, DDX39A, PTBP1, MAFG, INPP5D, PCSK2, SMARCAL1, HDAC1, WDR24, WDR26, MSRA, PGAP1, GSTT2B, GPR68, NTN4, TAF11, DUSP28, PELP1, LCMT1, AGPAT5, DLX5, FDFT1, HEY2, UBE2V1, PTPMT1,
EXOC3, SMARCA4, IFT22, PNPLA4, AVPR1A, RABEPK, CLDN11, DIMT1, RASAL1, TRIM13, B9D2, RNF123, IL6, CTLA4, DNAAF6, MED19, KCNK17, IRX1, RBM6, POPDC1, RPS11, GALNT12, EEF1G, KLF1, TGIF2-RAB5IF,
CRK, ZNF263, CCM2, PECAM1, MAEA, XRCC6, SGCD, WFIKKN1, RALA, GPATCH2, ABCA13, MLLT11, NR2F1, UCHL3, RETREG1, GTF2H1, CES1, TLR2, CA4, MT1E, FXYD1, RAB5C, UNC45A, RSL24D1, PEBP1,
CAMKV, NOP16, GOPC, PLK4, HMGCS1, PARL, NDNF, UCHL5, PTMA, MAT2A, DBF4B, NASP, VAMP5, SLC27A4, KRI1, KCNA10, CH25H, ADORA3, SH3BGRL3, TAPT1, SBDS, BCAT2, NABP2, E2F6, BCL3,
ABI3BP, IRF8, GIMAP2, ALDH3B1, CMSS1, INCENP, AK4, MIMS2, CSNK1A1, TMEM165, MBNL3, ZNF19, TMEM52B, TBC1D22A, GGACT, SNRNP25, NFE2, CCL13, SMOC1, CFAP91, ZNF496, BAK1, BCKDHA, FAM53B, DCUN1D3,
YARS1, EIF2S2, IHH, HMCES, TNIP1, IFITM2, KIAA0319L, CABLES1, TXNRD1, LDB2, ZNF12, SCTR, POU2F1, MARVELD3, ARFIP2, ARF5, MBD4, APOC4, G0S2, DOHH, SMARCA1, OCLN, ABCF2, DGLUCY, UBE3C,
SDC2, CFAP210, FKBPL, OSBPL6, P2RY2, ORAI3, H2AC20, TMEM160, PURB, MRPS33, TBXT, FGFR1, XPNPEP3, OSBPL2, DLGAP5, HCFC2, PNO1, RBM18, GATA4, ALOX15, GCNA, CLEC3B, MIOS, DEFB119, COQ6,
PUM2, CD274, OPA3, PCDHA4, FXYD6-FXYD2, TIMM8B, KRTCAP3, STING1, NUP62CL, TMEM250, GPAA1, SEPTIN7, TIMM22, MTFR1, CLEC12A, DNAJC11, ODAD1, CASP6, NICN1, HSPB1, CLSTN2, DHRS9, CALB1, AGPAT1, ADGRL1,
NAPG, FBLIM1, VPS26B, THBD, MAP6D1, SP2, PDCD1LG2, RPL7, VKORC1, C1D, KLRC4, IL3RA, FURIN, MTRR, DUOX1, IDH3B, FNDC3B, WBP1, PDCD2L, TRIP10, TIFA, CDPF1, HECTD4, TBXA2R, H2AX,
LOC102724560, FZD4, MYCBP2, CPA4, SMIM12, RBM42, AKR1C2, CDC34, LILRA2, UCK2, DHRS4, SFTPC, CCDC124, HLA-E, ARID4B, TAAR1, SCNN1D, PSMD10, ANXA5, PBX2, HBG1, UBC, YIPF1, RCAN3, UQCR11,
NUSAP1, NAGA, ZNF460, EIF1, CIRBP, CASP7, APOC1, CNIH3, CCN5, SCNN1B, EIF3F, VOPP1, PDLIM4, DUSP10, BACE1, P2RY1, H1-10, WDR72, PCNA, FOXA1, MUC1, ZNF24, GDI1, PITHD1, ZNF37A,
ZNF649, RPL13A, MIER2, CYP2F1, CD300LG, NTNG2, PFKL, CCL25, PSMC4, WASHC5, IFT122, PPP2R3A, SCNN1A, BCKDK, INTS3, NME1, MYLK, ABHD3, PRKG1, ITGA9, FUT3, DCBLD2, KDM8, MBOAT7, UNC5C,
HIKESHI, HBE1, ABCA3, CLTB, CCNDBP1, PDIA4, PARVG, DMAC2, FLOT1, RGPD1, NHERF2, PPP3CA, KAT6B, CDC16, NME7, CD55, ST8SIA4, NDUFS6, DNTTIP1, SLC34A2, FZD6, AKR1E2, UBE2N, ZNF444, CEP20,
SCLT1, MAGEH1, ESS2, MAPKAP1, SRGN, DIO2, BAIAP2L1, PDK2, MFSD1, CCL18, TRAPPC6A, RAB8B, NDRG1, CBX6, TMEM71, ANKHD1, VDAC2, CRBN, KDELR1, GBGT1, ATP6V1E1, CC2D1A, MXI1, PRKAB1, CHST15,
ATP5MG, GADD45A, CT55, LTC4S, THTPA, PHOSPHO2, ASRGL1, DCUN1D1, DAZAP1, RTKN2, BLMH, EMP2, ZCCHC4, TMED3, SAMD1, PITX2, SHISA2, PHGDH, SLC46A2, PBLD, ABHD6, MUC5AC, ARRB1, GIMAP4, SLC43A3,
CFAP52, TELO2, NIPSNAP2, FZD1, TMEM184C, CACNA1C, KANSL1L, PLEKHG5, CSAG3, FSCN1, SNRPA, IL37, POLR3D, COTL1, BRK1, VWF, CHEK2, ID1, AGR3, ARHGDIA, VDAC1, MCMDC2, ETS1, ZNF317, OXT,
UCHL1, SPARCL1, FEN1, THUMPD1, TRIT1, GPX3, COX7C, CPXM2, SIRAL1, MGST3, HECW2, SLC2A9, ITGB4, PLA2G4E, ELMOD3, STK11, MEX3C, PEMT, MTHFD2L, SLC25A6, LARP1B, FAM111A, MRS2, PLEKHA5, CLDN5,
MRRF, RPS15A, PAXBP1, AAR2, RAB3C, DACH2, GPATCH2L, RAMP3, NELFB, NT5C3A, AKAP10, TBXAS1, STX8, EHD2, KIF11, RMC1, FAM89B, GPT2, DNAH11, LRP8, STC1, PIGG, CHRDL1, PLA2G2F, TOP1MT,
ACTR3C, TNFRSF11B, RBM14-RBM4, HDX, RACK1, TICAM1, PDGFRA, STX4, SNX27, DKK2, LUM, CAMKMT, VPS33A, CD180, MAGEF1, AK8, HSPD1, NDUFAF3, ZBBX, CTF1, BHMT, NAA10, CCNE2, PDGFRL, POLDIP2,
NR0B1, PEX10, SIRT6, ZCRB1, MRPS21, PTGER3, ZNF486, NANOS2, SURF6, SNAPC2, RAD51B, POLD2, ESM1, EIF2B4, CASK, ARG2, DUT, EDIL3, FCHO2, ZNF598, CYB561, TRIP13, CHST6, FBXO22, CXCR4,
NSUN5, ALAS2, RPS17, GTF2A2, ZFYVE16, IL17RB, PDXDC1, TCIM, SERF2, ARL6IP4, CLIP4, DUSP22, ENTPD1, FLCN, XPNPEP2, PSMC1, PQBP1, TRPA1, DEDD2, ALG10B, DRG2, GMFG, FUZ, CYP2W1, AGTR2,
TRIM22, RPL36A, RUVBL2, RASSF8, MUL1, NDUFA5, CLN3, EIF3H, RPS7, SZT2, FAN1, TMEM204, CDC20B, BAG1, FCGR3B, EFNB2, DLST, TNFSF9, IRF2BP2, NFKBIB, DNAH5, RTN4R, CCNB1IP1, PIGC, CCBE1,
RNF213, NPAS2, IMPACT, BDKRB2, TMEM212, INTS6, RHOQ, ADGRF1, TPSAB1, SNRPD3, IKBKB, GOLT1A, HSPA6, ELOA, BARX1, H2AC7, EFCAB6, NAMPT, THBS3, RAB18, CYTH2, SLCO2A1, CDC37L1, HADH, SND1,
TPSB2, AKAP13, ZNF514, ARL6IP6, SNAP47, TMEM176A, VAMP8, ZNF207, BOD1, USP25, RPRM, CSNK2A2, BAD, BAG3, SGO1, POLE3, PSMB1, FOXQ1, CHIA, ERP29, CCL11, ISY1-RAB43, SYMPK, NKX2-1, UBOX5,
LGALS1, PRMT1, FASTKD5, MACROD2, MTPN, EXOC3L2, MSLN, ZNF839, EIF4A1, ILF2, CLEC4A, MAF1, SPIN2A, S100A3, CBFA2T3, SLC39A1, TIE1, EEIG1, EMCN, JTB, CNTF, RPL15, CUTC, AFAP1L1, CHST11,
CD63, DYNC2I2, HBG2, PTGS1, ADIPOR1, SOX7, P4HB, AQP3, SLC30A8, EXD2, IL1B, CRLF2, ATP5F1A, ABHD1, ADAMTSL1, MED6, TRABD2A, RPL6, ZNF557, PCYOX1, MRPL30, COL28A1, CCT3, GPR20, NLGN4X,
E2F5, FOXF2, DCANP1, POLR1B, GSPT1, MYL6, EFHD1, RGS16, FUS, MYH14, STIP1, YIF1B, SFI1, GARRE1, DDX6, DPYSL5, MPPE1, RFC4, SACK1D, STOML2, CCNQ, ZNF782, BBOF1, GPR87, BCAP31,
VRK1, ZNF394, MCM7, SRSF2, GPR173, UBB, CXCR3, RGL3, EFHB, TBCC, NT5C, ACAA2, VPS50, SMAD7, WDR46, NRAS, IL17RE, RAB7A, GLIS1, EIF6, BCAS2, CYP20A1, QPCT, TFB1M, CREB3L2,
TRIM38, BCL2L2-PABPN1, KTN1, RPL26L1, SKP1, FGF21, MXD1, CRYZ, TNFRSF25, HSD17B10, FOLH1, SLC26A3, DUSP14, FADD, LRRC8E, SUFU, KIF16B, MAP3K7, ATP5MJ, TFF3, CYRIB, FMO3, SLFNL1, FCN3, AFAP1,
PRDX2, ADCY4, BUB1, TCTN3, ALG13, SESN1, CLCN3, NF2, ZNF343, SNAI3, CXCL3, ELANE, ATP5MC1, COPRS, TSPAN32, TIAL1, GATAD2B, PDLIM3, CDC42EP2, ALG11, UQCRFS1, SH2D2A, HCST, YJU2B, NCOA7,
ZNF689, MMP14, CLTA, ZNF79, STYX, DCLRE1A, MAP3K19, NRG2, FARSA, FGF10, ARRB2, EEF1A2, PTGIR, TWF2, TBC1D22B, CDH26, LHFPL6, IL13RA2, PLPP1, CHTF18, RANGRF, DEFB127, PLAGL1, CHRNA3, NUMA1,
KIF7, ACOT2, ATAD1, SNU13, SURF4, SRMS, TMEM92, KRT81, SUV39H1, ITGA2B, ATF3, TCIRG1, MRPS24, MUC5B, SDF2, TGFB2, CCDC82, TRA2B, TIMM29, UBE2G2, CEP131, MTMR4, SDC4, CCRL2, OR51E1,
ENSA, GSR, PRICKLE1, DHDDS, FZD2, CAPNS1, B4GALT5, CEP72, MED29, CPLANE1, TMEM219, ZBTB7A, TOPORS, CCDC24, COPB2, INSYN2A, DEFB103B, SUPT6H, AK9, RBM7, PIMREG, SLC9B2, HHAT, FNIP1, PRKRIP1,
CDON, SNCB, ZNF626, FBLN5, MAD2L1BP, CDK10, CCSER2, SULT1C4, HNRNPD, KLF6, MICOS10-NBL1, CD276, PTGER4, NUTF2, DNAJC7, SOCS2, ARFGAP3, HBA2, LRFN3, LIPH, PDZD2, SH2D1B, RIBC2, LMBR1, ZNF410,
NDUFB2, STBD1, CLDN19, RDH14, SIRPG, FOXB1, WDR4, PLEKHG7, SCNN1G, CAMSAP1, TNFRSF6B, NDUFV2, PHYHD1, GPC1, CCDC33, FTO, S100A12, SGMS1, WASHC4, COCH, TMEM14A, KRT8, GPSM3, PPP2R2A, KCND3,
RMI2, ZNF787, TACR1, APEX1, TNFAIP6, ZNF528, SLC30A9, PDCD5, ZNF667, VGLL4, IFT46, MMAB, CMTM3, ZNF671, TXNDC16, SLC17A8, BATF3, PUF60, IKBKG, ADAMTS8, F2RL3, ZFAND5, SAR1A, WRAP73, DDX23,
NR2F6, ACAD9, DDX59, CENPT, DENND10, ZKSCAN1, ALDH4A1, MED28, PROC, RIN1, CENPW, SH3D19, SRXN1, NT5C3B, SCGB3A2, TARS1, DNAJB2, RAB3A, ZNF226, RPA3, APBB2, MBOAT2, GFI1, BPIFA1, FGF5,
CSNK1E, GGT1, HOXD3, CDCA8, PHC1, TRAF4, SCGB1A1, PITRM1, MAPK1, GGCT, SPTAN1, SLC27A3, SPEF2, GIPC1, LRRC18, PRKCH, ITLN1, CLEC7A, WDR45, LONRF3, NIFK, RBMX2, AARS2, MAGEA9B, TICRR,
RBKS, TSPAN6, HDAC8, GSTA2, ZFR, NKIRAS1, PEX11A, MANBAL, ZNF692, CTBP1, HEY1, TOMM40, EMP3, PIGS, GNB1L, SULT1A4, ICAM3, ATG9A, PPOX, MGAT4B, UBA5, LIMS2, FBXO6, HDDC2, CDK5,
SLC39A4, ARF3, GPHRA, CAV1, EDN3, KCNJ5, TSC22D1, LSM4, RPL18, CKMT1B, PIK3C2A, GGTLC1, IP6K2, FOXM1, POLL, ERCC1, PDE5A, SPATA13, TSPEAR, KCTD14, FOXP1, TMEM223, RUNDC3A, TRHDE, TMPRSS13,
SLC25A19, CENPO, PTPN14, METTL22, IFT70B, FOXP4, LCOR, SMPD4, SLC41A3, TMEM18, SDHD, PIP4P1, VPS29, BDP1, VPS28, TREM1, TEX101, NAT9, MRPL9, ENO1, DNASE2B, GRINA, KCNE4, GRPR, EXT1,
PELI2, GUK1, HINFP, PAEP, SYNCRIP, ZBED8, CD300C, SLC6A2, MRPL16, SLC25A43, TACR2, HBA1, RALGAPB, IL24, MIER1, GRB2, AHSA1, LAS1L, PSMD11, NKX3-1, ZNRF1, DNAJC12, FOXJ1, SLC26A1, REXO2,
SLC3A2, IFNAR1, CHD7, SOAT2, METTL14, NOP9, SNRNP35, SSH2, SPAG5, B3GNT9, SETD3, MS4A2, SULF2, CBX8, NSMCE3, SNTB1, RAMP1, IFT57, CPM, EIF2B2, ZNF365, DHRS12, SLC24A1, COQ4, USP30,
COL6A5, DCUN1D5, CAMK2B, LRR1, DAZAP2, RGS12, METTL6, MAPK13, WDR5, RPLP0, EFEMP1, SKA2, TMEM268, DEGS1, TMED4, ZNF573, HTR2A, THOP1, CSGALNACT2, TRAPPC12, JHY, GMNN, PSMA4, GAS6, SF3B2,
AARSD1, SACK1A, HNRNPA0, WTAP, TRIM26, LIPT1, FGF18, ZMAT5, LARGE1, ALKBH3, GAREM1, UCMA, LRFN4, UCP2, HOXB6, HSPBP1, STAT2, CCDC93, GADD45G, DOLPP1, EFHD2, CCNI, VAPA, MRPL40, TBC1D31,
HIBADH, ECT2, AOC3, SKAP2, P3H2, NUDT6, XAB2, FBXW11, LDLRAD1, HMGN3, DNALI1, FERMT2, ADGRG3, DNAH6, MON1B, MUC22, STOML1, MYOF, PIGV, JUP, DDC, CTDSPL, UBL4A, GPR132, SH2D1A,
BLCAP, CCDC32, SELENON, PHPT1, ZC3H7B, CREBRF, QARS1, ZNF181, HAVCR2, CTNNA1, PSMB7, RPL37, FBP1, VIPR1, ANAPC16, LPAR2, HYDIN, ZNF133, NDST1, ARL6IP5, SHISA5, METTL17, DNAH7, CLOCK, CCKBR,
EMC2, PYCR3, TFB2M, SCFD2, SSPN, PLPP5, SFTPA1, ATP23, MOK, DIAPH1, CYP4B1, FOXJ2, GCAT, SDSL, ST6GALNAC4, CXCL17, TRIM35, SNX11, BFAR, UBE2E3, TBPL1, POLR2M, FOXRED1, ETV7, TRMU,
CLINT1, CEP112, PIAS4, MMP3, LAMA4, PARD3, TMEM116, LAMP3, PHB1, AKR1C1, GPR4, SDCCAG8, PCDHGA1, EIF2B5, RPS6KL1, FOXK1, CUL4A, COLEC12, DCAKD, EEF1D, FDX1, CCDC28B, FMO4, FOXF1, U2AF1,
MACC1, HHIPL2, ZFTRAF1, UBR4, DPT, QSOX1, PTTG1IP, RALB, ZSCAN1, SMN2, FLNC, NLRC4, TLCD3A, NXF1, ZNF296, USP8, DHRS7B, GOLT1B, NPEPPS, HEXIM1, FAABTP, PUS1, TYSND1, EIF3D, CALD1,
PEAK1
